Organism: Gallus gallus
Source: Gene Ontology annotations
Aspect: biological process
Evidence codes: IEA electronic annotation

Genes annotated directly (3):
- PNPT1 (polyribonucleotide nucleotidyltransferase 1): involved in, IEA
- ZC3H12A (zinc finger CCCH-type containing 12A): involved in, IEA
- ZSWIM8 (zinc finger SWIM-type containing 8): involved in, IEA

GO term: positive regulation of miRNA catabolic process
Any process that activates or increases the frequency, rate or extent of miRNA catabolic process.
Identifier: GO:2000627
Synonyms: positive regulation of microRNA catabolic process
Parent terms: is a positive regulation of catabolic process; is a regulation of miRNA catabolic process; is a positive regulation of miRNA metabolic process
Regulates: positively regulates miRNA catabolic process
